Organism: Mus musculus
Source: miEAA, GO Annotations indirect mature

microRNAs (110):
mmu-let-7a-5p, mmu-let-7b-5p, mmu-miR-106a-5p, mmu-miR-106b-5p, mmu-miR-1199-5p, mmu-miR-122-5p, mmu-miR-124-3p, mmu-miR-125b-5p, mmu-miR-128-3p, mmu-miR-136-5p, mmu-miR-138-5p, mmu-miR-146b-5p, mmu-miR-154-3p, mmu-miR-16-5p, mmu-miR-17-5p, mmu-miR-181a-5p, mmu-miR-185-5p, mmu-miR-186-5p, mmu-miR-1943-5p, mmu-miR-1948-3p, mmu-miR-195a-5p, mmu-miR-196a-5p, mmu-miR-199a-5p, mmu-miR-1a-3p, mmu-miR-1b-5p,
mmu-miR-200a-3p, mmu-miR-200b-3p, mmu-miR-200c-3p, mmu-miR-204-5p, mmu-miR-205-5p, mmu-miR-206-3p, mmu-miR-20a-5p, mmu-miR-20b-5p, mmu-miR-215-5p, mmu-miR-217-5p, mmu-miR-22-3p, mmu-miR-223-3p, mmu-miR-24-3p, mmu-miR-26a-5p, mmu-miR-26b-5p, mmu-miR-297a-5p, mmu-miR-297b-3p, mmu-miR-29b-3p, mmu-miR-3065-5p, mmu-miR-3094-5p, mmu-miR-30e-5p, mmu-miR-320-3p, mmu-miR-323-3p, mmu-miR-324-3p, mmu-miR-324-5p,
mmu-miR-326-3p, mmu-miR-329-3p, mmu-miR-33-5p, mmu-miR-340-5p, mmu-miR-342-3p, mmu-miR-344d-3p, mmu-miR-344e-3p, mmu-miR-3473a, mmu-miR-34a-5p, mmu-miR-362-3p, mmu-miR-362-5p, mmu-miR-363-3p, mmu-miR-369-5p, mmu-miR-375-3p, mmu-miR-377-3p, mmu-miR-410-3p, mmu-miR-449a-5p, mmu-miR-452-3p, mmu-miR-466a-3p, mmu-miR-466b-3p, mmu-miR-466c-3p, mmu-miR-466d-3p, mmu-miR-466d-5p, mmu-miR-466e-3p, mmu-miR-466f-3p,
mmu-miR-466h-5p, mmu-miR-466i-3p, mmu-miR-466i-5p, mmu-miR-466j, mmu-miR-466k, mmu-miR-466l-3p, mmu-miR-466l-5p, mmu-miR-466m-3p, mmu-miR-466m-5p, mmu-miR-466n-3p, mmu-miR-466n-5p, mmu-miR-466o-3p, mmu-miR-466p-3p, mmu-miR-466q, mmu-miR-467f, mmu-miR-467g, mmu-miR-485-3p, mmu-miR-5101, mmu-miR-511-3p, mmu-miR-574-5p, mmu-miR-590-3p, mmu-miR-669c-3p, mmu-miR-669f-3p, mmu-miR-669m-3p, mmu-miR-669m-5p,
mmu-miR-694, mmu-miR-703, mmu-miR-709, mmu-miR-712-5p, mmu-miR-717, mmu-miR-741-3p, mmu-miR-7b-5p, mmu-miR-882, mmu-miR-9-5p, mmu-miR-93-5p

microRNA set: negative regulation of DNA binding (GO:0043392)
